# NAD+ poly-ADP-ribosyltransferase activity

Organism: Pseudomonas aeruginosa PAO1
Source: Gene Ontology annotations
Aspect: molecular function
Evidence codes: IBA biological aspect of ancestor; IEA electronic annotation; IMP mutant phenotype

Catalysis of the reaction: NAD+ + (ADP-D-ribosyl)(n)-acceptor = nicotinamide + (ADP-D-ribosyl)(n+1)-acceptor.

Genes annotated directly (3):
- PA0054 (RNA 2'-phosphotransferase-like protein): enables, IEA
- PA1197 (NAD-dependent protein deacylase): enables, IBA
- ptxR (HTH-type transcriptional regulator PtxR): enables, IMP PMID:8843437

Identifier: GO:0003950
Synonyms: NAD ADP-ribosyltransferase activity
Parent terms: is a pentosyltransferase activity
